Organism: Mus musculus
Source: Enrichr library CellMarker 2024
Set type: marker genes of a cell type
Resource: http://bio-bigdata.hrbmu.edu.cn/CellMarker/

Genes (171):
Actg1, Adamtsl1, Adgrd1, Aff3, Aldh1a1, Ankrd46, Anxa1, Anxa3, Arsi, Atp1a1, Atp6v1e1, Axl, Bmp8a, Bola3, Bst2, C4b, Carhsp1, Cavin3, Ccn5, Ccna2, Cd164, Cd248, Cd320, Cd34, Csf1,
Cxcl13, Dnaja1, Dynll1, Eef1g, Efhd1, Ehhadh, Eif2ak2, Eln, Errfi1, Fbln2, Fbn1, Fxyd5, Gadd45g, Gan, Gapdh, Gbp2, Gbp3, Gcsh, Gja1, Cycs, Gng12, Gpx3, Greb1, Higd1a, Hsp90aa1,
Hspe1, Ifi35, Ifit1, Ifit3, Ifitm3, Igf2bp1, Igfbp6, Il17ra, Il18, Il1r2, Il4ra, Il6ra, Irf4, Irf7, Irgm1, Isg15, Jak1, Kdr, LGALS13, Lgals3bp, Lgals9, Lmo2, Loxl1, Ly6e, Micos10,
Mrpl33, Mrps12, Nampt, Ngfr, Npc2, Nqo2, Ntrk2, Ogn, Pals2, Pgr, Pla1a, Plod2, Plscr2, Pnp, Ppa1, Ppp1r14b, Prdx5, Psmb10, Psmb8, Psme1, Psme2, Ptpn5, Pmp22, Raly, Ramp2,
Ran, Rbpms, Rnase10, Rnf213, Rpl11, Rpl13, Rpl18, Rpl19, Rpl21, Rpl23a, Rpl24, Rpl27, Rpl27a, Rpl32, Rpl35, Rpl36, Rpl36al, Rpl37, Rpl39, Rplp1, Rplp2, Rps10, Rps13, Rps15a, Rps17,
Rps18, Rps19, Rps2, Rps20, Rps24, Rps25, Rps26, Rps27a, Rps27l, Rps6, Rps8, Rpsa, Rtp4, S100a16, Samhd1, Selenow, Slc25a16, Slco3a1, Slirp, Socs2, Sp100, Spon1, Spon2, St3gal1, St3gal5,
Stat1, Stat2, Tgfb2, Tgfbr2, Tgm2, Thbd, Thbs2, Timp3, Tmem158, Tmem45a, Tmod1, Tor3a, Triobp, Tspo, Ube2l6, Unc45a, Uqcc2, Usp18, Vegfd, Xaf1, Znhit6

Set: Schwalie Et al.Nature.G4 Adipose Tissue Mouse
